TIGD5 (tigger transposable element derived 5)
Homo sapiens, ChEA3 tissue library, brain

Content: genes co-expressed with the factor in samples of this tissue

Co-expressed genes (300):
LL22NC03-22A12.12, IGLV2-23, RPL18, CR848007.5, RP11-928F19.3, RPS14, PPP1R14B, RPS15, RPS10, RBM22P3, RP11-275F13.3, RPL7A, RPSA, RPS5, UBA52, RPL37, YBX1, RPL6, RPL11, GATC, RPS26, RPLP2, RPS18, OR2C1, RPL14,
SERF2, RPL19, BRI3, RPL32, RPL13, FAU, RPL3P4, RPLP0, CTB-63M22.1, RPL12, RPL13A, RPL30, RPL17, HES4, RPL8, MIDN, RPL35, LSM4, RPS16, HNRNPAB, PCBP1, TPT1, BTF3, PTBP1, RPS28,
QTGAL, RP11-691N7.6, HNRNPM, ZFP36L1, H3-3A, RPL10A, RPS17, NAP1L1, PCBP2, SELENOH, RPS13, REPIN1, C1orf122, ECI1, HMGN1, CLTA, RP11-364M6.1, EIF3F, RPLP1, GATAD2A, LRRC75A, TUFM, RPL27, RANBP1, SNRPD1,
CENPV, EFS, RACK1, SNRPA, BRD4, RPL4, PPP4C, RPS8, MARCKSL1, TCF3, RPL36, RPS2, POLR2E, TSPAN18, RP4-765C7.2, RPS21, RPL24, EMC6, PUSL1, SERBP1, RBM3, NACA, RPL31, RPL18A, SLC25A15P5,
ILF3, CTC-260F20.3, RPL5, RPL22, RP11-36C20.1, ARF1P2, TSEN34, CFL1, EIF3H, ID1, AURKAIP1, EFNB1, C1QBP, RPL17-C18orf32, RP11-1037D22.1, SRM, IGF2BP1, HIGD2A, SLC25A6, DRAXIN, RAD9A, RPS4X, RPL15, ZNF579, E4F1,
AC090498.1, RP11-475C16.1, ROMO1, RPL35A, RPS3, RPS25, RPL38, PRDX4, AC006386.1, AC012005.1, SNRNP200, ANP32B, COMMD6, RPS23, IRX2, RP11-735A19.3, CDC34, EEF1B2, MAGEF1, SCAND1, CSTB, HIC2, NME2, EIF4EBP1, ATF4,
SNRPD2, ATP5MC3, RCC1, TEDC2, AC016739.2, MRPS2, STOML2, RPL28, GAS1, RP11-561C5.4, YIPF2, AC107983.4, EEF1A1, NACA4P, AC010970.2, HNRNPD, RP11-234N17.1, CHCHD1, FAM110A, PGRMC1, NSUN5P2, SLC25A3, ODC1, KHSRP, RPS12,
ANAPC11, RALY, CLDN1, PABPC1, CUTA, GNG5, LOC102724594, NR2F6, RCN1, TKT, CKAP4, PHKG2, MRPS21, RP11-219G10.1, MRPS15, SRSF9, MRPL23, HINT1, NOP53, UQCR11, RPL37A, MTA1, PRELID1, NDUFAB1, RPL23A,
SLC2A1, ERP29, SESN2, RP11-452G18.2, RPL27A, RNASEK-C17orf49, COX5A, RPS6, RCOR2, CIAO2B, PPT2-EGFL8, DHFR, PRMT1, CTB-60E11.12, IGDCC3, FBL, OR51S1, RPS9, OR51D1, COA4, EIF5AL1, RP11-389O22.5, UBQLN4P2, CTD-2564P9.3, DEFB4A,
OR4X1, CLPP, EIF4A1, NUDC, MAS1LP1, XXBAC-BCX105D18.9, AF254982.2, RAN, SNX22, RPA2P2, RP11-962G15.2, RPS19, IGLV4-3, UHRF1, RPS20, TFCP2, ATP5F1AP8, RPS7, RPL13AP3, TRMT112, CLUHP8, NR2F2, CLUHP2, CBX1, GAPDHP72,
BEX3, UBE2I, TMEM258, DYNC2I2, GAMTP2, MRPL34, AC018738.2, OR4B1, OR10Z1, CEACAM18, RP11-210L7.1, OR9G9, OR6N1, IGHV1OR21-1, OR51L1, MAS1L, GGCX, HMGB1P23, MSI1, OR6Y1, GAPDHP56, MAMDC4, OR4D8P, CDY20P, KIR3DP1,
DCTPP1, OR4D11, NENF, OR4F14P, MAS1LP2, RP11-174E22.2, RP11-60C6.6, RPL7P32, CDY1B, NDUFS6, RGMA, RP4-801G22.3, COL11A2P1, TYMS, WBP1LP5, CH507-236L23.4, BMP10, OR10H3, AC113618.2, OR5A2, OR6U2P, RP11-1360M22.10, RP11-48L13.1, OR4N5, SAMD11
